alveolar rhabdomyosarcoma
Danio rerio, Alliance of Genome Resources disease annotations

A form of RHABDOMYOSARCOMA occurring mainly in adolescents and young adults, affecting muscles of the extremities, trunk, orbital region, etc. It is extremely malignant, metastasizing widely at an early stage. Few cures have been achieved and the prognosis is poor. 'Alveolar' refers to its microscopic appearance simulating the cells of the respiratory alveolus. (Holland et al., Cancer Medicine, 3d ed, p2188)

Identifier: DOID:4051
Synonyms: alveolar childhood rhabdomyosarcoma; alveolar rhabdomyosarcomas; FOXO1-RELATED CONDITION; pediatric alveolar rhabdomyosarcoma; rhabdomyosarcoma 2; RMS2
Parent terms: is a rhabdomyosarcoma
Evidence codes: IEA electronic annotation

Associated genes (6):
- foxo1a (forkhead box O1 a): implicated via orthology, IEA based on FOXO1 (Hsa)
- foxo1b (forkhead box O1 b): implicated via orthology, IEA based on FOXO1 (Hsa)
- pax3a (paired box 3a): implicated via orthology, IEA based on PAX3 (Hsa)
- pax3b (paired box 3b): implicated via orthology, IEA based on PAX3 (Hsa)
- pax7a (paired box 7a): implicated via orthology, IEA based on PAX7 (Hsa)
- pax7b (paired box 7b): implicated via orthology, IEA based on PAX7 (Hsa)
